# carotenemia

Organism: Xenopus laevis
Source: Alliance of Genome Resources disease annotations
Evidence codes: IEA electronic annotation

An acquired metabolic disease that is characterized by yellow-orange skin pigmentation due to high levels of carotene in blood.

Associated genes (1):
- bco1.L (beta-carotene oxygenase 1 L homeolog): implicated via orthology, IEA based on BCO1 (Hsa)

Identifier: DOID:9969
Synonyms: hypercarotinemia
Parent terms: is a acquired metabolic disease
